THAP9 (THAP domain containing 9)
Homo sapiens, ChEA3 tissue library, heart

Content: genes co-expressed with the factor in samples of this tissue

Co-expressed genes (300):
ACVR2A EDRF1 ZNF22 CREB1 DPY19L4 ZNF256 SETMAR RP11-1023L17.1 MTERF1 MIER3 LCORL ERCC8 ZNF14 ZNF625 CUL5 ZNF790 ZNF614 C21orf91 DYRK2 RNF2 WDR89 ZNF433 ZNF701 ZNF845 C5orf34
OBI1 ZNF28 OSGEPL1 WRN ZNF322 NSUN3 ZBTB35 ARHGAP11B PEX1 MBOAT1 ANKRD18EP ZNF529 ZNF615 MED6 ZNF573 RP11-705C15.2 DMAC2L RP11-98J23.2 ZNF876P TULP4 METTL15 ZNF254 ZNF75D ZNF140 ASXL3
ZKSCAN7 BTBD3 ALG10 ZNF44 CCDC171 ZNF543 MCPH1 THUMPD3 RP5-1021I20.4 NAB1 GPATCH2L ZNF816 SUZ12P1 CEP152 USP3 STXBP4 RASGEF1B SMIM8 ZNF273 DONSON ANKEF1 HSPA14 HDX CIBAR1 USP6NL
LRRC37A15P TLCD4-RWDD3 SIAH1 DET1 EFCAB13 ABCB4 NARS2 CDC14A FAM216A RP3-449O17.1 ZNF154 SNX16 KIF27 RSRC1 IFT70B FAM13A GANC RAB11FIP2 CCT6A3P HAUS2 IFT70A SPATA17 IFT38 C12orf60 WARS2
CTD-2554C21.2 ZNF549 SENP8 ZNF569 ZNF420 ABRAXAS1 GUCY1A2 ZBTB1 CCDC18 HDAC9 GUSBP1 TTC21B ZNF518A SUGT1 MORC3 ZNF267 DYNAP TAF1A SYT16 NPHP3-ACAD11 DENND6A ZNF519 PARG EFR3B NOL10
CERS6 GABPB1 PANK1 ZNF718 EPC1 LSM11 BCDIN3D PUS7L SMAD1 CFAP44 LRRC8B TAOK1 GPR61 PRR4 STX17 SOX5 ZNF525 OIP5 CTD-2331H12.8 RBM4B RP5-994D16.11 KIAA1143 HLTF SASS6 ANKRD18A
INO80D ZNF141 ZNF595 LINC00680 ERI2 SSPN TMEM26 FCRL3 CCDC88A CSNK1A1 RCAN3 ZNF551 DMXL2 CCDC148 DHX57 KRABD5 IQUB CLUHP3 SLC13A4 NCAPD3 POLR1HASP C1QTNF3-AMACR SUZ12 ZNF627 H2BC14
ERVMER34-1 ZRANB1 ZNF578 DNAI4 UBE2Q2 DTWD1 NBPF1 LRRC37A17P LRRC37BP1 ZNF275 TPH1 GPRASP3 METTL6 RP11-33B1.1 NAF1 MOSMO ZNF736 SLC16A12 BPHL SLITRK5 ZMYM4 CENPN ZNF225 KAT6B PARGP1
ALG14 CASP8AP2 ELOA LRRC37B GNG2 FAM149B1 TPTE2P5 ROCK1 ZNF304 NAALADL2 ZNF778 CHMP1B2P LPAR4 ZSCAN5A ZNF232 TNFRSF13C CSNK2A1 BRINP3 APOBEC3F CACNB2 RP11-646I6.3 KLRG1 TIMM23B TOX TPTE2P2
CDH12 JRK SNX18P3 PRIM2 ZNF107 NFATC3 MMAA FAM111B MRPS31P5 CDC40 RP11-231I13.2 ZNF550 ULK4 FSTL5 FBXL13 ARK2N IGFL4 ZNF721 HSD17B2 PDP2 VDAC1P8 CSNK1G1 SGO1 SPIN4 ZC3H10
ZNF548 ATP6AP1L ZSCAN32 GEMIN6 USP10 DCP1A ARMCX4 SLC25A15 CTD-2116N17.1 HEATR3 GUSBP2 ZNF761 PRELID2 ZNF480 C2orf69 LINC03040 MRPS31 NKAPP1 SAMD5 ST7 SHQ1 MATN1 BRI3BP RP11-1415C14.4 LRRC7
HYCC2 MFAP3 ZNF829 RP11-113D6.10 FBXO43 ZNF678 AMZ1 C14orf93 TTC5 CCDC13 NSUN6 ZKSCAN2 XKR4 WDR70 ARMH4 ZC3H12B RP11-815J4.6 ZNF442 YY1 CDK2 SMAD5 DNM1P46 YPEL4 ODAD1 CNTLN
